# Carbon

Organism: Homo sapiens
Source: Harmonizome dataset CTD Gene-Chemical Interactions
Set type: chemical
Association: gene-chemical associations by manual literature curation
Measurement: association by literature curation

Genes (8):
CAT, CD40LG, EDN1, EDN3, GC, GSTM1, NCF1, VWF

Link: http://ctdbase.org/detail.go?type=chem&acc=D002244
